Cell type: Regulatory CD4+ T cell, Blood
Species: Homo sapiens
Database: CellMarker 2.0
Papers: Inherited PD-1 deficiency underlies tuberculosis and autoimmunity in a child. Nature medicine 2021 (PMID 34183838) | Single-cell transcriptome and TCR profiling reveal activated and expanded T cell populations in Parkinson's disease. Cell discovery 2021 (PMID 34282123)
Tissue: Blood
Condition: normal

Marker genes (5):
- CD4 (CD4 molecule): experiment (PMID 34183838)
- CTLA4 (cytotoxic T-lymphocyte associated protein 4): experiment (PMID 34282123)
- FOXP3 (forkhead box P3): experiment (PMID 34282123)
- IL2RA (interleukin 2 receptor subunit alpha): reported as CD25; experiment (PMID 34183838, 34282123)
- TIGIT (T cell immunoreceptor with Ig and ITIM domains): experiment (PMID 34282123)
